# brachydactyly

Organism: Mus musculus
Source: Alliance of Genome Resources disease annotations
Evidence codes: IEA electronic annotation

A dysostosis characterized by short fingers and toes.

Associated genes (2):
- Hoxd13 (homeobox D13): implicated via orthology, IEA based on HOXD13 (Hsa)
- Slc26a2 (solute carrier family 26 (sulfate transporter), member 2): implicated via orthology, IEA based on SLC26A2 (Hsa)

Further genes annotated to more specific terms (12):
Bmp2, Bmpr1b, Cdk7, Chsy1, Gdf5, Hdac6, Ihh, Nog, Pde3a, Pthlh, Ror2, Runx2

Identifier: DOID:0050581
Synonyms: brachydactylia; brachydactylias; brachydactylism
Parent terms: is a dysostosis; is a Congenital Limb Deformities
Child terms with annotated genes: acrocapitofemoral dysplasia (1); brachydactyly-syndactyly syndrome (1); fibular hypoplasia and complex brachydactyly (1); temtamy preaxial brachydactyly syndrome (1); multiple synostoses syndrome 1 (2); brachydactyly type A1 (3); brachydactyly type A2 (4); brachydactyly type A4 (1); brachydactyly type B1 (1); brachydactyly type C (1); brachydactyly type D (1); brachydactyly type B2 (1); hypertension and brachydactyly syndrome (1); metaphyseal dysplasia-maxillary hypoplasia-brachydactyly syndrome (1); chondrodysplasia with platyspondyly, distinctive brachydactyly, hydrocephaly, and microphthalmia (1); Brachydactyly, Type E (2)
